FAM63B
Homo sapiens, Enrichr library BioPlex 2017

Set type: proteins that physically interact with the named protein or belong to its complex
Resource: http://bioplex.hms.harvard.edu/

Genes (16):
ARL13B, ARL8B, CYP2J2, DNAJC1, GNPAT, KCNJ11, MBLAC2, PPM1B, PRAF2, PTRH2, RETSAT, SCCPDH, SLC27A2, SLC2A8, USP22, XXYLT1
